Organism: Homo sapiens
Source: ChEA3 tissue library, hematopoietic
Content: genes co-expressed with the factor in samples of this tissue

Co-expressed genes (300):
VN1R25P, VN1R37P, CTB-158E9.2, RP11-570J4.1, VN1R40P, RP11-441M10.1, RP5-867C24.1, GUSBP6, SRD5A3, RP11-142C4.4, MAPK8, SLC38A11, SLC7A5P1, RP11-420O16.2, RP11-55J15.2, CDK14, HSD17B7, WDR54, DERL2, RPL36AP33, CFHR4, WNK3, AP000347.4, NFKBIE, ATP11B,
VPS37A, MIR1915HG, GLB1, FBXO34, ZNF581, CCDC200, EIF4G3, TCHP, ARMC2, ZNF853, PRKAB1, ZMYM4, IFRD1, RP11-50E11.2, TTC24, TATDN2P2, RP11-1360M22.2, CTD-2521M24.10, RP11-810K23.6, ZBTB44, PTAR1, PLIN3, PAX3, RP11-724O16.1, ZMAT1,
TTC9B, RAB11FIP1P1, CHCHD7, STON2, TMEM106C, TRIM74, DPH5, ZNF106, MEIS3, ADAM6, COG7, CACNA1C, KRT18P41, TPMTP1, IL11RA, ADGRG6, TBC1D24, SLC23A1, FAM219B, ZNF217, RP11-104C4.2, RP11-557F20.2, MYO18A, LY96, SDHAP3,
TPT1P7, SINHCAFP2, ASH1L, SPIRE1, CHCT1, RTF2, TFPT, COA8, PTCD3, ARIH2P1, CTD-2319I12.10, ACSM6, RPL38P4, CMAS, BRSK1, SNAPC1, SPDYE10, DEXI, GOLGA1, DBNDD2, ZNF502, CRYGFP, CFHR3, PDHA1, ZNF740,
GS1-257G1.1, ARHGEF6, FKRP, CTRL, ZNF630, SPZ1, RGS11, HMGB1P44, RP5-1106E3.1, MTND4P30, LRRC7, PCDHB14, APH1B, DSG2, KRT18P2, ZNF518A, MBL1P, EPHB2, PPWD1, RP11-125O5.2, DCST1, RP11-330M2.4, NUCLEOLINP1, DYNLT3, KRT18P60,
AL356289.1, ZNF724, CAB39P1, AC021021.1, RP11-690G19.4, RPL30P12, LY6G5C, COX4I1P1, CHD1L, PCDHGB6, RP11-11C20.1, LYPLA1P3, LRRC55, PCBD1, RP11-269G24.8, RP11-77P16.1, PTGES3P1, USP43, RACK1, PTPRZ1, GALNT4, TUT4, RP11-58C22.1, SNX33, TMPRSS11D,
PLA2G12AP1, RP11-618N24.1, EFHC1, RP11-460G11.2, ZNF835, SYNE4, AP004289.2, CTD-2008O4.1, CMTR2, OCIAD2, ITPA, RRP1B, PRIMPOL, SNRPB2, SOHLH2, TMOD3, RP11-36C20.1, SRPK2P1, TPM4P1, RP11-155G15.3, NPIPB7, KRTAP4-16, METTL14, AC005795.1, DUXAP7,
OR8U8, AMD1P1, RPL23AP59, OR4Q2, RPL7P13, EXOSC3P2, CXADRP2, SLC30A8, SNTB1, ACOT13, PCNT, GBP6, SS18L2, SOCS5P2, ADRB3, OR7E87P, CH507-254M2.4, SHE, MAFF, MITF, RBM46, FASTKD5, STRIP1, TIMMDC1, LANCL3,
RP11-211A18.1, ACYP2, RPL21P50, AMER2, GPX1P1, BRICD5, RP11-474C8.3, TPT1P12, RAB15, TTLL10, CARMIL1, ALG1, CFL1P1, ZNF233, GPBP1, SLC10A5, NPIPB8, RPL23AP89, CH17-472G23.4, RPL15P21, SCRN2, TECR, EXOSC3P1, RP11-124L9.6, AC132008.1,
RPL7P50, GART, GSTA3, CABCOCO1, SNURF, ZMYM6, SPATA13, RP13-461N9.2, NDST3, CDH10, ODR4, RP11-6K23.1, RP11-392P7.1, RP11-345J4.5, MZT2A, RP13-150K15.1, RBBP6, WASHC3, RP11-266L9.1, FBLN7, ARPIN-AP3S2, KPNA1, RP11-101E3.5, PTGDR2, SMG1P1,
RPL21P107, VN1R69P, KLF3P1, RP11-407N17.3, RP11-336N8.4, HSPE1P25, RCOR3, CTA-215D11.4, CPHL1P, SNAPIN, PARP2, RP11-62C3.8, GTF2IP11, RP11-356O24.1, RP11-266I3.1, SCML4, LRRC37A2, CTD-2516K3.3, BRAP, UBE2E3, TSLIG1, FGD5P1, ETV4, RP11-142C4.5, NDUFV2P1,
VIL1, PUM1, MCMDC2, GRIK4, SMIM22, RP11-288E14.2, ZNF625, HNRNPA1L3, STRIP2, IGFL2, TMEM119, ANKUB1, RALGPS2, SULT1C4, VWA7, MSRB3, RP11-244E17.1, LRRC3, TRIM16, MICU3, CRYGS, C9orf85, RPL3P5, CSTF3, WDR72

Transcription factor: MYNN (myoneurin)
